Treprostinil sodium
Homo sapiens, DSigDB

Evidence: text mining of abstracts

Genes named with it (3):
- ADCY8 (adenylate cyclase 8): PMID 20622039, 21085923, 21400214, 21716128, 22231731
- DDR2 (discoidin domain receptor tyrosine kinase 2): PMID 22628490, 25018685, 20395700, 23307827, 24770445, 23578069
- EDN1 (endothelin 1): PMID 22872790, 19683911, 23414683, 22918043, 22918043, 23997048
